Organism: Homo sapiens
Source: Enrichr library HMDB Metabolites
Set type: enzymes and proteins linked to a metabolite
Resource: http://www.hmdb.ca/downloads

Genes (17):
ISYNA1 PYGM HK3 G6PC1 G6PD PYGL HK1 GCKR SLC37A4 HK2 ADPGK G6PC2 PYGB G6PC3 PGM1 GPI GCK

Set: Glucose 6-phosphate (HMDB01401)
